Term: spinal cord (part 2 of 3)
Species: Sus scrofa
Database: TISSUES (Jensen lab), experiments channel; confidence from 1 to 5
Description: The cord of nervous tissue that extends from the brain lengthwise along the back in the vertebral canal, gives off the pairs of spinal nerves, carries impulses to and from the brain, and serves as a center for initiating and coordinating many reflex acts.
Identifier: BTO:0001279
Parent terms: part of central nervous system
Aspect: BrendaTissueOBO

Genes annotated directly: confidence 1, Array, continued:
PPP1R15A, PPP1R15B, PPP1R1C, PPP1R21, PPP1R26, PPP1R35, PPP1R36, PPP1R3C, PPP1R3D, PPP1R8, PPP1R9B, PPP2R2A, PPP2R3A, PPP2R5A, PPP2R5B, PPP2R5C, PPP2R5D, PPP3R1, PPP4R3A, PPP4R4, PPP5C, PPP6R1, PPP6R2, PPP6R3, PPTC7,
PPWD1, PRAP1, PRCC, PRDM1, PRDM10, PRDM12, PRDM15, PRDM4, PRDM5, PRDX3, PRDX4, PREB, PREP, PREX2, PRICKLE2, PRKAA1, PRKAA2, PRKAB1, PRKAG2, PRKAR1B, PRKAR2B, PRKCE, PRKCG, PRKCH, PRKCQ,
PRKCZ, PRKD1, PRKD2, PRKDC, PRKG1, PRKG2, PRKN, PRKRA, PRLR, PRM1, PRMT1, PRMT7, PRMT9, PRND, PROCR, PROK1, PRPF3, PRPF31, PRPF39, PRPF4, PRPF6, PRPS1, PRPS2, PRPSAP1, PRPSAP2,
PRR13, PRR15, PRR19, PRR30, PRRC2B, PRRT2, PRRX1, PRSS16, PRSS55, PRSS56, PRUNE1, PRXL2C, PSD3, PSEN2, PSIP1, PSMA2, PSMA3, PSMA5, PSMB3, PSMB7, PSMC2, PSMC6, PSMD14, PSMD3, PSMD6,
PSMD8, PSMD9, PSME2, PSME4, PSMG4, PTBP3, PTCD2, PTCD3, PTCH1, PTCHD1, PTCRA, PTGER3, PTGES, PTGES2, PTGES3, PTGFRN, PTGIS, PTH1R, PTN, PTOV1, PTPA, PTPDC1, PTPN1, PTPN12, PTPN14,
PTPN18, PTPN21, PTPN23, PTPN3, PTPN4, PTPN7, PTPN9, PTPRB, PTPRC, PTPRE, PTPRG, PTPRJ, PTPRT, PTPRU, PTRH1, PTRH2, PUM3, PUS1, PUS7, PWP1, PWWP3A, PWWP3B, PXDC1, PXDN, PYCR2,
PYM1, PYROXD1, PYROXD2, QPCT, QPCTL, QPRT, QRFP, QRFPR, QRICH2, QSOX1, R3HDM1, R3HDML, RAB11FIP5, RAB13, RAB19, RAB23, RAB26, RAB27B, RAB29, RAB31, RAB35, RAB36, RAB3B, RAB3C, RAB3GAP2,
RAB3IP, RAB4A, RAB4B, RAB7B, RAB8B, RABAC1, RABGAP1L, RABGEF1, RABGGTA, RABIF, RABL6, RAC2, RACGAP1, RAD17, RAD18, RAD21, RAD51AP1, RAD51B, RAD52, RAD54L2, RADIL, RAI2, RALA, RALB, RALGPS2,
RALY, RALYL, RAMP1, RAMP2, RANBP10, RANBP17, RANBP3, RANBP6, RANGAP1, RANGRF, RAP1GAP, RAP1GAP2, RAP2C, RAPGEF4, RARS1, RARS2, RASA2, RASGEF1A, RASGEF1B, RASGRF1, RASGRP1, RASIP1, RASL11B, RASSF10, RASSF4,
RBAK, RBBP5, RBBP6, RBBP9, RBFOX1, RBFOX2, RBKS, RBL1, RBM10, RBM11, RBM12B, RBM14, RBM15, RBM15B, RBM17, RBM18, RBM19, RBM22, RBM26, RBM27, RBM38, RBM41, RBM42, RBM47, RBM48,
RBM4B, RBM5, RBM6, RBM7, RBM8A, RBMS1, RBMS2, RBP1, RBPMS2, RBSN, RCBTB1, RCC1L, RCHY1, RCL1, RCN2, RCOR1, RCOR3, RDH14, RECK, RECQL5, REEP6, REG3G, RELCH, RELL1, RELT,
REM1, RENBP, REPIN1, REPS2, RERE, RERG, RESP18, REST, RET, REV1, REXO2, REXO5, RFC1, RFC3, RFC5, RFFL, RFK, RFLNA, RFLNB, RFWD3, RFX1, RFX3, RGCC, RGL1, RGL2,
RGP1, RGS1, RGS10, RGS16, RGS17, RGS2, RGS4, RGS7, RGS7BP, RHBDD1, RHBDD3, RHBDF1, RHBDF2, RHBDL1, RHCE, RHEB, RHNO1, RHOA, RHOBTB1, RHOBTB3, RHOH, RHOJ, RHOT1, RIC1, RIC3,
RIC8B, RIF1, RILPL2, RIMBP2, RIMKLA, RIMKLB, RIMS2, RIN3, RINL, RINT1, RIPK1, RIPK2, RIPOR1, RIPOR2, RIT1, RITA1, RLF, RLIM, RMC1, RMDN1, RMDN3, RMI2, RMP64, RNASEH1, RNASEH2B,
RNASEK, RND1, RND3, RNF111, RNF114, RNF121, RNF123, RNF125, RNF135, RNF144B, RNF145, RNF149, RNF150, RNF152, RNF157, RNF167, RNF170, RNF181, RNF182, RNF19A, RNF20, RNF214, RNF217, RNF224, RNF26,
RNF40, RNF44, RNF5, RNF7, RNGTT, RNLS, RNPEPL1, ROBO1, ROBO2, ROCK1, ROCK2, ROGDI, RORB, RP1L1, RPA1, RPAP3, RPE, RPF2, RPH3A, RPL13A, RPL21, RPL22, RPL26L1, RPL27, RPL27A,
RPL3, RPL32, RPL35, RPL38, RPL39, RPL7, RPLP1, RPP25L, RPP30, RPP38, RPP40, RPRD1A, RPRD1B, RPRML, RPS11, RPS19, RPS2, RPS23, RPS25, RPS27A, RPS6KA1, RPS6KA2, RPS6KA3, RPS6KB1, RPS7,
RPS8, RPTOR, RPUSD1, RPUSD3, RRAGC, RRAGD, RRAS, RRH, RRM2, RRM2B, RRN3, RRP1B, RRP9, RRS1, RSC1A1, RSL1D1, RSPO2, RSPO3, RSPRY1, RSRC1, RSRC2, RTCA, RTF2, RTL1, RTN1,
RTN4IP1, RTN4R, RTN4RL1, RTRAF, RTTN, RUBCNL, RUFY3, RUFY4, RUNDC3A, RUNX1, RUNX1T1, RUNX3, RUSC1, RUSC2, RUVBL1, RUVBL2, RWDD1, RWDD2A, RWDD4, RXYLT1, S100A10, S100A14, S100A16, S100A6, S100PBP,
S1PR3, SACK1A, SACM1L, SACS, SAE1, SAG, SAMD4B, SAMD5, SAMSN1, SAP30L, SAR1A, SARM1, SARNP, SART3, SASH1, SASH3, SATB1, SAV1, SBF1, SBNO2, SBSN, SCAF1, SCAF11, SCAF4, SCAF8,
SCAND1, SCARA5, SCARF2, SCART1, SCCPDH, SCFD1, SCG2, SCG5, SCIN, SCLT1, SCLY, SCMH1, SCML2, SCN2A, SCN2B, SCN3A, SCN4A, SCN5A, SCN7A, SCNM1, SCNN1A, SCNN1D, SCO1, SCO2, SCPEP1,
SCRN2, SCRN3, SCRT1, SCUBE2, SCYL2, SCYL3, SDAD1, SDC2, SDCCAG8, SDE2, SDF2, SDF2L1, SDF4, SDK1, SDR39U1, SDSL, SEC11A, SEC14L2, SEC14L5, SEC22A, SEC22C, SEC23IP, SEC24C, SEC24D, SEC31B,
SEC61A1, SEC61B, SEC61G, SECISBP2, SELENBP1, SELENON, SELENOO, SELENOS, SELENOT, SEM1, SEMA3A, SEMA3B, SEMA3C, SEMA3D, SEMA3G, SEMA4C, SEMA4F, SEMA4G, SEMA5B, SENP1, SENP2, SENP3, SENP5, SEPHS1, SEPTIN9,
SERAC1, SERPINA1, SERPINA3-2, SERPINA5, SERPINB1, SERPINB9, SERPINE1, SERPINH1, SERTAD3, SESN1, SESN2, SESTD1, SETD1B, SETD2, SETD5, SETD6, SETDB1, SETDB2, SETX, SEZ6L, SEZ6L2, SF3B4, SF3B6, SFI1, SFMBT2,
SFRP1, SFRP2, SFSWAP, SFT2D2, SFXN3, SFXN4, SFXN5, SGCA, SGCZ, SGF29, SGIP1, SGK3, SGMS2, SGPP1, SGPP2, SGSM1, SGSM2, SGSM3, SGTB, SH2B1, SH2D4B, SH2D6, SH3BGRL, SH3BGRL2, SH3BP2,
SH3BP5L, SH3D19, SH3GL2, SH3GLB2, SH3PXD2A, SH3RF1, SH3TC2, SH3YL1, SHANK1, SHARPIN, SHC1, SHE, SHISA5, SHISAL1, SHOX2, SHPRH, SHQ1, SHROOM2, SHROOM3, SIDT1, SIGIRR, SIGLEC5, SIK1, SIKE1, SIM1,
SIM2, SIN3A, SIPA1L1, SIRPB2, SIRT1, SIRT5, SIRT7, SIX2, SKA3, SKAP2, SKIC2, SKIC8, SKIL, SKOR2, SKP2, SLA-6, SLA-DMB, SLA-DQA, SLA-DQB1, SLC10A3, SLC10A7, SLC11A1, SLC12A5, SLC12A7, SLC12A9,
SLC13A3, SLC13A4, SLC15A2, SLC16A10, SLC16A13, SLC16A14, SLC16A4, SLC16A5, SLC16A6, SLC16A9, SLC17A5, SLC18A2, SLC18B1, SLC19A1, SLC19A2, SLC1A1, SLC1A5, SLC20A2, SLC22A15, SLC24A3, SLC24A4, SLC25A13, SLC25A16, SLC25A17, SLC25A20,
SLC25A24, SLC25A25, SLC25A26, SLC25A28, SLC25A32, SLC25A33, SLC25A36, SLC25A37, SLC25A38, SLC25A40, SLC25A47, SLC25A53, SLC26A1, SLC26A6, SLC26A7, SLC27A4, SLC28A1, SLC29A3, SLC29A4, SLC2A10, SLC2A11, SLC2A12, SLC2A13, SLC2A4, SLC2A6,
SLC2A8, SLC30A1, SLC30A3, SLC30A4, SLC30A5, SLC30A7, SLC30A8, SLC32A1, SLC33A1, SLC35A2, SLC35A3, SLC35B1, SLC35B2, SLC35B3, SLC35D1, SLC35E2, SLC35E3, SLC35E4, SLC35F3, SLC35F5, SLC35F6, SLC35G1, SLC36A1, SLC36A4, SLC37A1,
SLC37A4, SLC38A10, SLC38A12, SLC38A6, SLC39A1, SLC39A11, SLC39A12, SLC39A14, SLC39A6, SLC3A1, SLC41A1, SLC41A2, SLC41A3, SLC43A2, SLC44A3, SLC44A4, SLC44A5, SLC45A1, SLC45A2, SLC45A3, SLC45A4, SLC49A3, SLC4A10, SLC4A1AP, SLC4A3,
SLC4A7, SLC50A1, SLC52A2, SLC52A3, SLC5A2, SLC5A4, SLC5A6, SLC5A8, SLC5A9, SLC60A1, SLC60A2, SLC61A1, SLC66A1, SLC66A2, SLC67A2, SLC68A1, SLC6A12, SLC6A15, SLC6A17, SLC6A6, SLC75A1, SLC7A1, SLC7A10, SLC7A2, SLC7A7,
SLC7A8, SLC7A9, SLC8A2, SLC8B1, SLC9A1, SLC9A2, SLC9A7, SLCO2A1, SLCO2B1, SLCO5A1, SLFNL1, SLIT2, SLITRK1, SLITRK2, SLITRK3, SLMAP, SLTM, SLX4, SMAD2, SMAD3, SMAD7, SMAP1, SMARCA1, SMARCA4, SMARCAD1,
SMARCAL1, SMARCC1, SMARCC2, SMARCD2, SMARCD3, SMC1A, SMC4, SMC6, SMCP, SMG5, SMG6, SMG9, SMIM15, SMIM19, SMN1, SMO, SMOC1, SMOX, SMPD3, SMPD4, SMPDL3A, SMS, SMTN, SMUG1, SMURF1,
SMYD1, SNAP23, SNAP29, SNAPC1, SNCA, SND1, SNF8, SNORC, SNRK, SNRNP200, SNRNP40, SNRNP48, SNRPA, SNRPA1, SNRPC, SNRPD2, SNRPD3, SNRPG, SNTA1, SNTB1, SNTB2, SNUPN, SNW1, SNX10, SNX11,
SNX14, SNX16, SNX18, SNX2, SNX24, SNX25, SNX33, SOAT1, SOCS3, SOCS4, SOCS5, SOCS6, SOCS7, SOD2, SOD3, SOHLH1, SORBS3, SORCS1, SORCS2, SORCS3, SORD, SORL1, SOS1, SOST, SOWAHB,
SOX11, SOX13, SOX17, SOX21, SP110, SP2, SP4, SP6, SP9, SPAG1, SPAG16, SPAG5, SPAG8, SPART, SPATA13, SPATA17, SPATA18, SPATA20, SPATA3, SPATA6, SPATS2, SPCS1, SPCS3, SPG11, SPG7,
SPHK1, SPHKAP, SPI1, SPICE1, SPINK4, SPINT2, SPNS1, SPNS2, SPO11, SPOCK3, SPON1, SPOP, SPOPL, SPPL2A, SPRED2, SPRED3, SPRY1, SPRY2, SPRY3, SPRYD3, SPRYD4, SPRYD7, SPTB, SPTLC1, SPTLC3,
SRBD1, SRC, SRCAP, SRD5A1, SREK1IP1, SRGAP1, SRGN, SRM, SRP54, SRP68, SRPK2, SRPX, SRRD, SRSF10, SRSF12, SRSF9, SRXN1, SS18, SS18L2, SSBP1, ssc-miR-1249, ssc-miR-139-5p, ssc-miR-155-3p, ssc-miR-199b-5p, ssc-miR-19b,
ssc-miR-2366, ssc-miR-28-5p, ssc-miR-296-5p, ssc-miR-30a-5p, ssc-miR-365-3p, ssc-miR-455-3p, ssc-miR-769-3p, ssc-miR-92a, SSH1, SSH3, SSPN, SSR1, SSR4, SSRP1, SST, SSTR1, SSTR5, SSU72, SSX2IP, ST3GAL2, ST3GAL4, ST3GAL5, ST6GAL1, ST6GAL2, ST6GALNAC2,
ST6GALNAC4, ST6GALNAC5, ST7, STAG1, STAG3, STAMBP, STARD13, STARD3, STARD4, STARD7, STAT5A, STBD1, STEAP1, STEAP3, STIL, STIM2, STIP1, STK10, STK16, STK17A, STK17B, STK24, STK25, STK26, STK3,
STK32A, STK32C, STK33, STK35, STK36, STK38, STK40, STOML2, STON2, STRA8, STRADA, STRBP, STRIP1, STRIP2, STRN4, STS-2, STUB1, STUM, STX12, STX18, STX1A, STX1B, STX6, STXBP5, STYX,
SUCLG2, SUCO, SUDS3, SUGCT, SUGT1, SUMO3, SUN1, SUN2, SUOX, SUPT3H, SUPT4H1, SUPT5H, SUPT6H, SUPT7L, SUPV3L1, SUSD3, SUSD4, SUV39H1, SV2B, SVIL, SVOP, SYCE2, SYF2, SYMPK, SYN1,
SYNC, SYNDIG1, SYNDIG1L, SYNE4, SYNGR3, SYNJ2, SYNM, SYNPO2, SYNRG, SYP, SYT12, SYT17, SYT2, SYT9, SYTL2, SYTL5, TAB1, TACO1, TADA1, TADA2B, TAF10, TAF11, TAF12, TAF13, TAF15,
TAF1A, TAF1B, TAF4, TAF4B, TAF5L, TAF6L, TAF8, TAFA3, TAGAP, TAGLN, TAGLN2, TAL1, TAMALIN, TAMM41, TANC1, TANGO2, TAOK2, TAOK3, TAP1, TAPBPL, TAPT1, TARBP2, TARDBP, TARS1, TASOR,
TASOR2, TATDN1, TATDN2, TATDN3, TAX1BP3, TBC1D1, TBC1D10A, TBC1D12, TBC1D13, TBC1D14, TBC1D15, TBC1D17, TBC1D19, TBC1D22A, TBC1D22B, TBC1D23, TBC1D2B, TBC1D30, TBC1D31, TBC1D32, TBC1D8B, TBCB, TBCCD1, TBCE, TBCK,
TBL2, TBPL1, TBX15, TBX3, TBX4, TBXAS1, TCAIM, TCEA1, TCEAL4, TCEANC, TCERG1, TCF15, TCF21, TCFL5, TCHHL1, TCHP, TCP11L2, TCTN1, TCTN2, TCTN3, TDG, TDP2, TDRD3, TDRKH, TEAD3,
TEAD4, TEK, TELO2, TENM3, TENT5A, TEP1, TERF1, TERF2IP, TESK1, TESK2, TET3, TEX10, TEX2, TEX264, TFAM, TFB1M, TFCP2L1, TFE3, TFEB, TFIP11, TFPT, TG, TGDS, TGFB2, TGFBR1,
TGFBR3, TGFBRAP1, TGM2, THAP11, THAP12, THAP3, THAP4, THAP5, THAP7, THBD, THBS1, THBS2, THG1L, THNSL1, THNSL2, THOC1, THOC6, THOC7, THSD4, THTPA, THUMPD2, THUMPD3, TIA1, TIAM1, TIGAR,
TIMCC, TIMM10B, TIMM21, TIMM22, TIMM29, TIMM50, TIMM8B, TIMP1, TINF2, TIPARP, TIPE3, TIPIN, TIPRL, TJAP1, TKTL2, TLCD1, TLCD3B, TLE1, TLK2, TLL2, TLN1, TLN2, TLR4, TLR8, TLR9,
TM2D2, TM2D3, TM4SF1, TM4SF18, TM4SF20, TM6SF1, TMA16, TMBIM1, TMCC1, TMCC2, TMCO1, TMED3, TMED4, TMED5, TMED8, TMEM100, TMEM101, TMEM106A, TMEM107, TMEM108, TMEM109, TMEM114, TMEM115, TMEM116, TMEM120B,
TMEM126B, TMEM127, TMEM128, TMEM129, TMEM130, TMEM135, TMEM140, TMEM150C, TMEM151A, TMEM151B, TMEM154, TMEM160, TMEM163, TMEM165, TMEM168, TMEM170B, TMEM175, TMEM176A, TMEM176B, TMEM178A, TMEM183A, TMEM184A, TMEM185A, TMEM191C, TMEM198,
TMEM201, TMEM203, TMEM209, TMEM213, TMEM214, TMEM222, TMEM229A, TMEM229B, TMEM230, TMEM231, TMEM234, TMEM237, TMEM239, TMEM243, TMEM245, TMEM248, TMEM25, TMEM255B, TMEM259, TMEM260, TMEM263, TMEM268, TMEM35A, TMEM37, TMEM39A,
TMEM41A, TMEM42, TMEM43, TMEM44, TMEM52, TMEM62, TMEM63C, TMEM65, TMEM67, TMEM70, TMEM8B, TMEM98, TMLHE, TMOD3, TMPRSS5, TMTC4, TMUB2, TMX1, TMX3, TNFAIP3, TNFRSF11A, TNFRSF12A, TNFRSF17, TNFRSF18, TNFRSF19,
TNFRSF1A, TNFSF12, TNFSF15, TNIP1, TNK2, TNNI1, TNPO1, TNPO2, TNPO3, TNRC18, TNRC6B, TNS1, TNS2, TOM1L1, TOMM34, TOMM40, TOMM7, TOP1, TOP2A, TOP2B, TOPORS, TOR2A, TOR3A, TOR4A, TOX,
TOX3, TP23, TP53RK, TPBG, TPK1, TPM1, TPM2, TPMT, TPP2, TPRA1, TPRG1L, TPT1, TPX2, TRABD, TRADD, TRAF1, TRAF3, TRAF3IP2, TRAF4, TRAF5, TRAF7, TRAFD1, TRAM1, TRAM2, TRANK1,
TRAP1, TRAPPC11, TRAPPC12, TRAPPC13, TRAPPC14, TRAPPC2B, TRAPPC2L, TRARG1, TRDMT1, TRDN, TREM1, TREM2, TRERF1, TREX1, TRIAP1, TRIB1, TRIM13, TRIM14, TRIM15, TRIM24, TRIM26, TRIM27, TRIM3, TRIM33, TRIM35,
TRIM39, TRIM4, TRIM41, TRIM44, TRIM45, TRIM47, TRIM59, TRIM62, TRIM65, TRIM66, TRIM68, TRIO, TRIP11, TRIT1, TRMO, TRMT10A, TRMT10B, TRMT112, TRMT13, TRMT2A, TRMT6, TRMT9B, TRNAU1AP, TRNT1, TRPC4,
TRPM3, TRPM6, TRPM7, TRPS1, TRPV5, TRUB1, TRUB2, TSC2, TSC22D2, TSFM, TSHZ1, TSKU, TSNAX, TSPAN13, TSPAN14, TSPAN5, TSPAN6, TSPAN9, TSPO2, TSR3, TSSK4, TST, TSTD2, TSTD3, TTBK2,
TTC1, TTC14, TTC23, TTC24, TTC27, TTC31, TTC33, TTC39A, TTC39B, TTC39C, TTC4, TTC5, TTC9B, TTC9C, TTI1, TTI2, TTL, TTLL10, TTLL12, TTLL3, TTPAL, TTR, TTYH3, TUB, TUBA8,
TUBB1, TUBGCP2, TUBGCP3, TUBGCP4, TUBGCP5, TUFM, TULP4, TUSC1, TUT7, TVP23C, TWF1, TWF2, TXLNG, TXN2, TXNDC11, TXNDC5, TXNRD2, TXNRD3, TYSND1, U2AF1L4, UACA, UAP1, UBA5, UBA6, UBALD1,
UBALD2, UBASH3B, UBD, UBE2A, UBE2B, UBE2D4, UBE2G2, UBE2L6, UBE2O, UBE2QL1, UBE2Z, UBE3A, UBE3B, UBE3C, UBIAD1, UBOX5, UBP1, UBR1, UBR2, UBR3, UBR7, UBTD1, UBTD2, UBTF, UBXN2A,
UBXN2B, UBXN7, UBXN8, UCK1, UFC1, UFD1, UFM1, UFSP2, UGCG, UGDH, UGGT1, UGP2, UHRF2, UIMC1, ULK1, ULK2, UMPS, UNC119, UNC13B, UNC45A, UNC45B, UNC50, UNC80, UNK, UPB1,
UPF3B, UPRT, UPTI, UQCRFS1, URB2, URM1, UROD, UROS, USB1, USF2, USF3, USP1, USP10, USP11, USP12, USP13, USP15, USP19, USP2, USP21, USP28, USP3, USP35, USP36, USP37,
USP38, USP40, USP45, USP47, USP5, USP6NL, USP8, USPL1, UTF1, UTP11, UTP18, UTP20, UTP23, UTP25, UTP3, UTP4, UTP6, UTS2, VAMP4, VANGL1, VANGL2, VARS2, VASH2, VAX1, VCF1,
VCPIP1, VDAC1, VDR, VENTX, VGLL4, VIL1, VIPAS39, VIPR1, VIRMA, VKORC1L1, VMA12, VMA22, VPS11, VPS13A, VPS13B, VPS13D, VPS16, VPS18, VPS26C, VPS33A, VPS35L, VPS37A, VPS41, VPS4A, VPS52,
VPS54, VPS8, VRK1, VRK2, VRK3, VSIG10, VSIG10L, VSTM2B, VSTM4, VTI1B, VTN, VWA1, VWA2, VWA5A, VWA5B2, VWF, WAPL, WASF1, WASF3, WASHC1, WASHC4, WASL, WBP1, WBP2, WDCP,
WDR11, WDR12, WDR19, WDR20, WDR25, WDR26, WDR27, WDR3, WDR31, WDR35, WDR37, WDR38, WDR4, WDR43, WDR45, WDR46, WDR48, WDR54, WDR59, WDR6, WDR62, WDR70, WDR75, WDR76, WDR77,
WDR86, WDR87, WDR91, WFDC3, WFDC5, WHAMM, WHR1, WIPI1, WIPI2, WNK2, WNK3, WNT1, WNT10B, WNT2B, WNT4, WNT5B, WNT7A, WNT9B, WRAP73, WRN, WRNIP1, WT1, WWC1, WWOX, WWP2,
WWTR1, XBP1, XIAP, XIRP2, XK, XKR4, XKR6, XPNPEP3, XPO4, XPO5, XPOT, XPR1, XRCC1, XRCC3, XRCC5, XRCC6, XRN2, XRRA1, XYLT1, YAP1, YBX1, YBX2, YBX3, YIF1B, YIPF2,
YKT6, YLPM1, ZBP1, ZBTB1, ZBTB10, ZBTB16, ZBTB18, ZBTB22, ZBTB26, ZBTB33, ZBTB37, ZBTB39, ZBTB44, ZBTB6, ZBTB7A, ZBTB7B, ZBTB7C, ZBTB8A, ZBTB8B, ZC2HC1A, ZC3H12B, ZC3H12C, ZC3H14, ZC3H6, ZC3HC1,
ZCCHC14, ZCCHC2, ZCCHC4, ZCCHC7, ZCRB1, ZDHHC15, ZDHHC18, ZDHHC22, ZDHHC23, ZDHHC3, ZDHHC7, ZEB1, ZER1, ZFAND2A, ZFAND2B, ZFAND5, ZFC3H1, ZFHX4, ZFP1, ZFP14, ZFP30, ZFP36L2, ZFP92, ZFPM2, ZFYVE26,
ZFYVE27, ZFYVE9, ZGPAT, ZIC1, ZIC3, ZKSCAN4, ZKSCAN5, ZKSCAN8, ZMAT1, ZMAT3, ZMAT5, ZMIZ1, ZMIZ2, ZMPSTE24, ZMYM5, ZMYND10, ZNF106, ZNF134, ZNF142, ZNF143, ZNF146, ZNF148, ZNF174, ZNF18, ZNF182,
ZNF184, ZNF2, ZNF217, ZNF239, ZNF25, ZNF250, ZNF26, ZNF268, ZNF276, ZNF277, ZNF280B, ZNF280C, ZNF281, ZNF287, ZNF292, ZNF318, ZNF326, ZNF329, ZNF335, ZNF34, ZNF346, ZNF362, ZNF385A, ZNF385D, ZNF398,
ZNF423, ZNF428, ZNF436, ZNF438, ZNF445, ZNF449, ZNF45, ZNF451, ZNF467, ZNF48, ZNF507, ZNF511, ZNF512, ZNF514, ZNF516, ZNF518A, ZNF518B, ZNF521, ZNF541, ZNF567, ZNF572, ZNF582, ZNF583, ZNF606, ZNF609,
ZNF613, ZNF618, ZNF629, ZNF630, ZNF641, ZNF648, ZNF655, ZNF671, ZNF674, ZNF684, ZNF687, ZNF689, ZNF697, ZNF7, ZNF70, ZNF703, ZNF711, ZNF740, ZNF75D, ZNF76, ZNF770, ZNF777, ZNF787, ZNF792, ZNF827,
ZNF830, ZNF831, ZNF839, ZNHIT6, ZRANB1, ZRANB2, ZSCAN12, ZSCAN26, ZSCAN29, ZSWIM6, ZSWIM8, ZXDC, ZZZ3

Genes annotated directly: confidence 0, Array (3124):
A0A286ZHX0_PIG, A0A286ZS45_PIG, A0A287A642_PIG, A0A287A7T3_PIG, A0A287ALR0_PIG, A0A287ANG8_PIG, A0A287ARF8_PIG, A0A287B0D9_PIG, A0A287B5P1_PIG, A0A287B8J8_PIG, A0A287BDN8_PIG, A0A287BGX5_PIG, A0A287BHN8_PIG, A0A287BI91_PIG, A0A287BKE9_PIG, A0A287BKK9_PIG, A0A287BMT3_PIG, A0A287BQ31_PIG, A0A287BRI2_PIG, A0A287BS73_PIG, A0A5G2Q838_PIG, A0A5G2QDV5_PIG, A0A5G2QH53_PIG, A0A5G2QQM5_PIG, A0A5G2QSM7_PIG,
A0A5G2QXZ6_PIG, A0A5G2R0P8_PIG, A0A5G2RDH0_PIG, A0A5G2RF30_PIG, A1CF, A2ML1, AAAS, AADAT, AAMDC, AARS2, AASS, ABCA6, ABCB5, ABCC2, ABCC3, ABCC8, ABCD1, ABCD2, ABCG4, ABCG8, ABHD15, ABHD18, ABRA, ABRACL, ABRAXAS1,
ABT1, ACAA1, ACAN, ACAP3, ACBD4, ACBD6, ACKR2, ACKR5, ACMSD, ACOT4, ACOT6, ACOX2, ACR, ACRBP, ACTG2, ACTL10, ACTN2, ACTR5, ACTRT2, ACTRT3, ACVRL1, ADAM2, ADAM21, ADAM28, ADAMDEC1,
ADAMTS12, ADAMTS14, ADAMTS16, ADAMTS19, ADAMTS2, ADAMTS3, ADAMTS7, ADAMTS8, ADAMTSL2, ADARB2, ADAT2, ADCK1, ADCK2, ADCY10, ADCY3, ADCY4, ADCYAP1, ADGRA1, ADGRD2, ADGRE4, ADGRF3, ADGRG7, ADH1C, ADIG, ADRA1A,
ADRA1D, ADRA2B, ADSS1, ADSS2, AEN, AGMAT, AGTR1, AGTR2, AGTRAP, AGXT, AHRR, AHSA2, AIMP2, AIPL1, AIRE, AKAP3, AKAP5, AKIP1, AKNA, ALB, ALDH16A1, ALDH1A1, ALDOB, ALG1, ALG12,
ALG9, ALKBH1, ALOX15B, ALPK2, ALX1, AMBP, AMBRA1, AMDHD1, AMIGO3, AMN, AMOTL2, AMZ1, ANGPT2, ANGPT4, ANGPTL7, ANKLE1, ANKMY1, ANKRD2, ANKRD22, ANKRD33, ANKRD33B, ANKRD35, ANKRD54, ANKRD61, ANKRD66,
ANKS6, ANKZF1, ANO9, ANXA9, AP1AR, AP1G2, AP3D1, APBA2, APIP, APOA2, APOBR, APOC2, APOM, APOOL, AQP10, AQP11, AQP2, AQP3, AQP6, AQP8, AQP9, AR, ARAP1, ARF3, ARHGAP1,
ARHGAP11A, ARHGAP15, ARHGAP18, ARHGAP20, ARHGAP22, ARHGAP25, ARHGAP27, ARHGAP28, ARHGAP30, ARHGAP4, ARHGAP44, ARHGEF10L, ARHGEF19, ARHGEF28, ARHGEF39, ARHGEF5, ARID3B, ARID3C, ARID5A, ARL11, ARL3, ARL4A, ARL5B, ARL6IP4, ARL9,
ARMC2, ARMC8, ARPP21, ARR3, ARSG, ARSJ, ART1, ASB15, ASB4, ASB5, ASCL4, ASF1B, ASL, ASPN, ASS1, ATAD2, ATAD3A, ATG16L2, ATG2A, ATOH1, ATP1B4, ATP4A, ATP6V1B1, ATP6V1C2, ATP8B4,
ATR, ATRIP, AUNIP, AVP, AVPR1B, AVPR2, AWAT2, AZGP1, AZIN1, B3GALNT1, B3GALT2, B3GALT4, B3GALT5, B3GAT2, B3GLCT, B3GNT4, B3GNT6, B4GALT2, B4GALT6, B9D2, BAHD1, BAIAP3, BAK1, BAMBI, BANK1,
BAP1, BARHL1, BARHL2, BATF2, BATF3, BBOF1, BBS10, BBS7, BCAM, BCAR3, BCL10, BCL2L10, BCL2L12, BCL2L14, BCL3, BCO1, BDKRB2, BEND4, BEST1, BEST4, BEX5, BFSP1, BFSP2, BGLAP, BHLHA15,
BICDL2, BICRA, BIN2, BIVM, BLOC1S6, BLVRB, BMAL2, BMP3, BNIP5, BNIPL, BOLL, BPI, BPIFB4, BPIFC, BRAT1, BRD8, BSN, BSX, BTG3, BTN1A1, BTNL9, BUD31, BZW2, C11orf42, C11orf53,
C11orf65, C11orf97, C12orf10, C12orf50, C12orf56, C14H10orf120, C14H22orf15, C14H8orf74, C14orf119, C14orf93, C15orf39, C17H20orf173, C17H20orf96, C17orf113, C17orf64, C17orf67, C17orf80, C19orf54, C1D, C1GALT1C1, C1H15orf61, C1orf112, C1orf115, C1orf54, C1orf56,
C1QL2, C1QTNF12, C1QTNF3, C1QTNF7, C21orf62, C2orf66, C3H16orf54, C3H16orf96, C3orf14, C3orf67, C4H1orf162, C4H1orf52, C4H8orf33, C4orf33, C5AR2, C5H12orf57, C5orf22, C5orf49, C6, C6H19orf18, C6H1orf174, C6orf163, C7, C8A, C8H4orf50,
C9, C9orf116, C9orf152, C9orf24, CA9, CABLES2, CABP7, CABYR, CACNA2D4, CACNG1, CACYBP, CADPS2, CALB2, CALHM2, CALHM4, CALML5, CAMKV, CAND2, CAPG, CAPN6, CAPN9, CAPRIN1, CARD14, CARMIL3, CARTPT,
CASP8, CASQ2, CATIP, CBFA2T3, CBLC, CBLN2, CBLN3, CBR3, CBX1, CBX8, CBY2, CC2D2B, CCDC121, CCDC122, CCDC125, CCDC13, CCDC141, CCDC146, CCDC15, CCDC150, CCDC162P, CCDC166, CCDC17, CCDC177, CCDC18,
CCDC180, CCDC185, CCDC188, CCDC191, CCDC198, CCDC22, CCDC28A, CCDC30, CCDC40, CCDC42, CCDC51, CCDC62, CCDC77, CCDC81, CCDC9, CCIN, CCKBR, CCL11, CCL19, CCL2, CCL21, CCL27, CCL3L1, CCN3, CCN4,
CCNB1IP1, CCNE2, CCNJL, CCNO, CCR1, CCR10, CCR9, CD1.1, CD14, CD151, CD164L2, CD180, CD19, CD1E, CD200R1, CD209, CD274, CD300LB, CD300LG, CD3E, CD40, CD40LG, CD70, CD79B, CD80,
CD8B, CDADC1, CDC20, CDCA4, CDCA7, CDH16, CDH19, CDH24, CDH4, CDK1, CDK2, CDKN1A, CDKN3, CDNF, CDON, CDT1, CDX2, CEACAM18, CEACAM19, CEACAM21, CEBPE, CELA1, CELF1, CELF3, CELF6,
CENPA, CENPE, CENPQ, CENPS, CEP128, CEP131, CEP162, CEP170B, CEP250, CEP44, CEP55, CEP57, CEP57L1, CEP70, CEP78, CEPT1, CERCAM, CES1, CFAP100, CFAP119, CFAP157, CFAP184, CFAP221, CFAP300, CFAP44,
CFAP45, CFAP46, CFAP52, CFAP61, CFAP73, CFAP91, CFAP96, CGN, CGREF1, CHAC1, CHAC2, CHAD, CHADL, CHAF1B, CHAT, CHD5, CHEK1, CHIT1, CHML, CHMP4C, CHRAC1, CHRNA1, CHRNA10, CHRNA2, CHRNA3,
CHRNA5, CHRNA7, CHRNB2, CHRNB4, CHRND, CHRNG, CHST1, CHST7, CHST9, CHTF18, CIAO3, CIDEA, CIDEC, CILP, CIMAP1B, CIMIP2A, CIMIP2C, CIT, CKAP2, CKAP2L, CLCA1, CLCN1, CLDN14, CLDN15, CLDN19,
CLDN22, CLDN25, CLDN6, CLDN7, CLDN8, CLDND2, CLEC1A, CLEC2B, CLEC5A, CLIC2, CLMP, CLN5, CLRN3, CLSPN, CLVS1, CLYBL, CMAH, CMKLR2, CMPK2, CMSS1, CMYA5, CNGA2, CNGA3, CNKSR1, CNNM4,
CNOT10, CNOT6, CNR2, CNTN3, CNTROB, COA7, COASY, COIL, COL10A1, COL11A1, COL12A1, COL15A1, COL16A1, COL19A1, COL21A1, COL26A1, COL27A1, COL4A1, COL4A2, COL4A3, COL4A5, COL9A1, COLQ, COMMD6, COQ8A,
CORIN, COX16, COXFA4L2, CPLANE2, CPLX3, CPN1, CPNE5, CPNE6, CPS1, CPXM1, CRABP2, CRACDL, CRADD, CREG2, CRELD2, CRIP3, CRISP1, CRISP2, CRISPLD1, CRLF1, CRLS1, CRMP1, CROCC, CRPPA, CRTAP,
CRYBA4, CRYBB1, CRYBB2, CRYBG1, CRYGS, CSAD, CSF3, CSGALNACT1, CSKMT, CSMD3, CSNK1A1, CST11, CST7, CST9L, CT55, CTH, CTNND1, CTPS1, CUTC, CXADR, CXCL11, CXCL9, CXCR3, CXorf56, CYB561D1,
CYB561D2, CYB5R4, CYLC2, CYP17A1, CYP19A1, CYP1A1, CYP1A2, CYP24A1, CYP26C1, CYP2B6B, CYP2C293, CYP2W1, CYP4A24, CYP4B1, CYREN, CYSLTR1, CYTIP, DAGLB, DAPK1, DAPP1, DAW1, DAXX, DAZL, DBF4, DBH,
DBNDD1, DCAF10, DCBLD1, DCDC2, DCHS2, DCLK3, DCLRE1C, DCST2, DCTN6, DDIT4L, DDN, DDO, DDX11, DDX25, DDX31, DDX46, DDX51, DDX59, DEDD2, DEF6, DEFB1, DEFB110, DEFB114, DEFB129, DEGS2,
DENND2B, DENND2C, DENND3, DENND5B, DEPDC1B, DEPP1, DEUP1, DFFB, DGKI, DGKK, DGKZ, DHH, DHODH, DHRS1, DHRS13, DHRS9, DHX34, DHX38, DHX8, DIAPH1, DIO1, DIO3, DIPK1C, DIRAS1, DIS3,
DIS3L, DKK1, DLEC1, DLG3, DLL4, DLX1, DLX2, DLX3, DMAC1, DMBX1, DMKN, DMP1, DMRT1, DMRTA1, DMRTA2, DNA2, DNAAF10, DNAAF2, DNAAF4, DNAAF5, DNAI1, DNAI2, DNAJC11, DNAJC19, DNAJC5B,
DNAJC5G, DNAJC9, DNAL4, DNALI1, DNASE1, DNASE1L3, DOCK11, DOK2, DOK4, DOK7, DPH1, DPH6, DPP3, DPPA5, DPT, DPY19L1, DPYS, DPYSL4, DQX1, DRC11, DRC2, DRC4, DRGX, DSC1, DSE,
DSG2, DSN1, DSP, DTL, DTX3L, DUOX1, DUS1L, DUSP13B, DUSP21, DUSP26, DUSP4, DVL3, DYNC2I1, DYNC2I2, DYNLT4, DYSF, DZIP1L, E2F1, E2F7, EAF2, EARS2, EBF2, EBF4, EBPL, ECEL1,
ECHDC3, ECRG4, EDN1, EDN3, EFCAB11, EFCAB12, EFCAB5, EFCAB6, EFCAB8, EFCC1, EFHC1, EFNA3, EFNA5, EFNB3, EGFL6, EGFLAM, EGR2, EGR3, EHD2, EHF, EIPR1, ELAC2, ELK4, ELMO3, ELP5,
ELP6, EME1, EMID1, EMILIN1, EML5, EMX1, EN1, ENC1, ENDOG, ENDOV, ENGASE, ENO3, ENPEP, ENTPD8, EOGT, EOMES, EPB41L5, EPHA2, EPHA8, EPHB4, EPHB6, EPHX3, EPN3, EPS8L1, ERBB2,
ERI1, ERN1, ESAM, ESCO2-2, ESM1, ESPN, ESR2, ESRRB, ETHE1, ETNK2, ETV7, EVA1A, EVC, EVPL, EVX1, EXD1, EXO1, EXOC3L1, EXOC3L2, EXOC3L4, EXOC6, EXOG, EXOSC2, EXOSC3, EXOSC5,
EXPH5, EXTL1, EYS, EZH2, F1RHG2_PIG, F1RJ99_PIG, F1RNR1_PIG, F1RPC9_PIG, F1RQ46_PIG, F1RUF1_PIG, F1S1H9_PIG, F1S1S3_PIG, F1S501_PIG, F1S6S2_PIG, F1S6W1_PIG, F1S987_PIG, F1S9H7_PIG, F1SBY7_PIG, F1SER8_PIG, F1SFT7_PIG, F1SGR9_PIG, F1SMF9_PIG, F1SMH2_PIG, F1SN48_PIG, F1SSK4_PIG,
F1SSN1_PIG, F1ST22_PIG, F1SUX2_PIG, F1SUY7_PIG, FABP5, FABP6, FADS2, FAM110B, FAM124A, FAM133B, FAM161A, FAM180A, FAM184A, FAM186B, FAM187A, FAM209B, FAM20A, FAM20C, FAM216A, FAM219B, FAM227B, FAM237A-2, FAM25A, FAM43B, FAN1,
FANCB, FANCD2, FANCE, FANCG, FANCI, FANCL, FANCM, FAP, FARP2, FARS2, FAS, FASLG, FASTK, FASTKD1, FASTKD2, FASTKD3, FBF1, FBLN5, FBLN7, FBXL7, FBXL8, FBXO15, FBXO24, FBXO4, FBXO40,
FBXO41, FBXO48, FCAMR, FCGR1A, FCMR, FCRL6, FCRLA, FDXR, FEM1C, FERMT1, FES, FFAR1, FFAR2, FFAR4, FGB, FGF10, FGF17, FGF20, FGF21, FGF6, FHAD1, FHL2, FHL5, FILIP1L, FITM1,
FIZ1, FKBPL, FKRP, FLAD1, FLYWCH2, FMNL1, FMO1, FN3K, FNDC1, FNDC7, FNDC8, FNDC9, FOXA1, FOXA2, FOXA3, FOXD4, FOXE1, FOXH1, FOXI1, FOXL1, FOXM1, FOXN1, FREM2, FRMD8, FRMPD1,
FRMPD2, FRMPD3, FRMPD4, FSCN2, FST, FTCD, FTSJ3, FUT1, FUT2, FUZ, FXYD2, FXYD4, FYB1, G0S2, G3BP2, G6PC2, GAB3, GABPB1, GABPB2, GABRB1, GABRD, GABRE, GABRQ, GAL3ST4, GALE,
GALNT12, GALNT14, GALNT15, GALNTL5, GALR2, GAR1, GARIN2, GARIN4, GAS2L2, GASK1B, GAST, GATA2, GATA4, GATB, GBX2, GCAT, GCHFR, GCKR, GDF10, GDF2, GEMIN6, GEMIN8, GEN1, GFER, GFI1B,
GGACT, GGT1, GGT6, GH1, GHDC, GHRL, GINS2, GINS3, GJA5, GJA9, GJB7, GJD2, GJD4, GKAP1, GLDN, GLE1, GLRA2, GLRA3, GLT8D2, GLTPD2, GMFG, GNB3, GNG13, GNG8, GNL3,
GNLY, GNPNAT1, GOLGA5, GOLGA7B, GP1BA, GPA33, GPALPP1, GPATCH11, GPC2, GPHB5, GPKOW, GPR12, GPR132, GPR137C, GPR139, GPR143, GPR15, GPR153, GPR156, GPR15LG, GPR161, GPR22, GPR26, GPR3, GPR55,
GPR6, GPR63, GPR68, GPR87, GPRC6A, GPX5, GPX7, GPX8, GRAMD2B, GRAP, GRB14, GREB1, GREM2, GRHL2, GRIN2D, GRK1, GRM2, GRM4, GRPEL1, GRPR, GRWD1, GSC, GSDMD, GSDME, GSG1L2,
GSTA1, GSX1, GTF2H2C, GTPBP8, GTSF1, GUCY1A2, GULO, GUSB, GXYLT2, GYPA, H2AC1, H2BE1, HACD4, HAGH, HAGHL, HAND1, HAPLN3, HAS2, HAUS5, HBE1, HBM, HBZ, HCAR1, HCK, HCN1,
HCN4, HCRT, HCRTR1, HDAC10, HDAC8, HDGFL1, HEATR6, HELQ, HENMT1, HEPH, HEPHL1, HES3, HES6, HGF, HGFAC, HHATL, HHIPL2, HHLA2, HIF3A, HIPK3, HIRIP3, HJURP, HK3, HLA-DOB, HLX,
HMGA2, HMGB3, HMGCR, HNRNPA0, HNRNPUL2, HOGA1, HOXA10, HOXA13, HOXA3, HOXA9, HOXB1, HOXB7, HOXB9, HOXD1, HOXD10, HOXD12, HOXD9, HPCAL4, HPD, HPF1, HPN, HPRT1, HPS4, HPS5, HPSE2,
HPX, HRC, HROB, HS3ST3A1, HSD11B2, HSPA12B, HSPB9, HSPBP1, HTR2C, HTR3A, HTR6, HTRA3, HYAL1, HYAL2, HYAL3, I3LAM0_PIG, I3LBW9_PIG, I3LM43_PIG, I3LP47_PIG, I3LP88_PIG, I3LQ36_PIG, IBSP, ICA1, ID1, ID3,
IDO1, IFI30, IFI35, IFN-DELTA-5, IFRD2, IFT140, IFT25, IFT27, IFT56, IFT57, IFT74, IFT80, IFT81, IGF2BP3, IGFBPL1, IGFN1, IKBKG, IL11RA, IL12A, IL15, IL15RA, IL16, IL17RB, IL17REL, IL18R1,
IL1B, IL1B2, IL20RA, IL21R, IL22RA1, IL23R, IL4I1, IL5RA, IL9R, IMP3, IMPDH1, IMPG1, ING1, INHBE, INMT, INO80B, INO80C, INPP1, INSM2, INSYN1, INTS10, INTS11, INTS13, INTU, IPO4,
IPO7, IQCB1, IQCC, IQSEC2, IQUB, IRAG2, IRAK1BP1, IRF5, IRF8, IRS4, IRX3, IRX6, ISCU, ISG20, ISM1, ISX, ITGA11, ITGA5, ITGA8, ITGAE, ITGB1BP2, ITGB3, ITGB6, ITIH1, ITIH2,
ITIH3, ITK, ITPRID1, IZUMO1, IZUMO1R, IZUMO2, IZUMO3, JADE1, JAKMIP1, JAKMIP3, JMJD7, JPH2, JPH3, K7GLM8_PIG, KAZALD1, KBTBD11, KCNA10, KCNA7, KCND1, KCNE1, KCNE3, KCNE4, KCNG3, KCNH4, KCNH6,
KCNH7, KCNH8, KCNIP4, KCNJ13, KCNJ14, KCNJ15, KCNK12, KCNK13, KCNK15, KCNK4, KCNK6, KCNMB2, KCNQ3, KCNS3, KCNT1, KCNU1, KCTD13, KCTD18, KDM6B, KHK, KHSRP, KIAA0319, KIAA0586, KIAA1143, KIAA1328,
KIAA1614, KIAA1755, KIF11, KIF12, KIF14, KIF15, KIF17, KIF18B, KIF20B, KIF26B, KIF27, KIF4A, KIFC1, KISS1, KL, KLC4, KLHDC7A, KLHDC8A, KLHDC9, KLHL21, KLHL25, KLHL29, KLHL33, KLHL40, KLHL41,
KLKB1, KMT5B, KPNA1, KRIT1, KRR1, KRT18, KRT2, KRT32, KRT34, KRT5, KRT72, KRT73, KRT74, KRT82, KRTDAP, KSR2, KYAT1, L3MBTL3, LACTB, LACTBL1, LAGE3, LAMB3, LAMC2, LAMTOR2, LARS2,
LAYN, LBX1, LCA5, LCA5L, LCK, LCMT2, LCN10, LCN15, LCN6, LCN9, LCOR, LDHD, LDLRAD4, LENG1, LEP, LGALS2, LGALS4, LGR4, LGR6, LHCGR, LHFPL5, LHFPL7, LHX1, LHX4, LHX6,
LHX8, LHX9, LIG1, LIMD2, LIN28A, LIPM, LIPT2, LMBR1L, LMCD1, LMLN, LMO7, LMTK3, LMX1A, LMX1B, LNP1, LNX1, LOC100151922, LOC100152003, LOC100152475, LOC100152520, LOC100152566, LOC100152623, LOC100152712, LOC100152824, LOC100152873,
LOC100152878, LOC100153087, LOC100153261, LOC100153360, LOC100153496, LOC100153863, LOC100153913, LOC100154323, LOC100154405, LOC100154723, LOC100154782, LOC100154821, LOC100154959, LOC100155088, LOC100155267, LOC100155678, LOC100155738, LOC100155759, LOC100155823, LOC100156062, LOC100156107, LOC100156119, LOC100156142, LOC100156285, LOC100156421,
LOC100156740, LOC100156904, LOC100156995, LOC100157017, LOC100157086, LOC100157169, LOC100157391, LOC100157508, LOC100157950, LOC100511340, LOC100511607, LOC100511639, LOC100511891, LOC100512549, LOC100512873, LOC100512945, LOC100512976, LOC100513011, LOC100513259, LOC100513291, LOC100513390, LOC100513415, LOC100513557, LOC100513800, LOC100513817,
LOC100514356, LOC100514465, LOC100514671, LOC100515042, LOC100515044, LOC100515166, LOC100515559, LOC100515784, LOC100515824, LOC100516039, LOC100516084, LOC100516454, LOC100516511, LOC100516631, LOC100516720, LOC100516797, LOC100516817, LOC100516891, LOC100517129, LOC100517285, LOC100517502, LOC100517524, LOC100517545, LOC100517771, LOC100517900,
LOC100518052, LOC100518301, LOC100518442, LOC100518616, LOC100518622, LOC100519506, LOC100519606, LOC100519633, LOC100519674, LOC100519710, LOC100520117, LOC100520248, LOC100520313, LOC100520329, LOC100520342, LOC100520401, LOC100520442, LOC100520491, LOC100520757, LOC100520991, LOC100521140, LOC100521232, LOC100521825, LOC100522088, LOC100522145,
LOC100522263, LOC100522551, LOC100523076, LOC100523079, LOC100523310, LOC100523420, LOC100523670, LOC100523805, LOC100523835, LOC100523913, LOC100524016, LOC100524022, LOC100524156, LOC100524336, LOC100524388, LOC100524576, LOC100525026, LOC100525053, LOC100525346, LOC100525471, LOC100525476, LOC100525729, LOC100620277, LOC100620339, LOC100620532,
LOC100621771, LOC100622082, LOC100622415, LOC100622779, LOC100624085, LOC100624094, LOC100624226, LOC100624683, LOC100625111, LOC100625134, LOC100625662, LOC100626147, LOC100626604, LOC100626731, LOC100627702, LOC100628183, LOC100736607, LOC100736743, LOC100736929, LOC100737069, LOC100737224, LOC100737816, LOC100737981, LOC100737988, LOC100738083,
LOC100738479, LOC102157603, LOC102159067, LOC102162791, LOC102164641, LOC102165149, LOC102165484, LOC102165928, LOC106504191, LOC106504368, LOC106504545, LOC106506965, LOC106507488, LOC106509673, LOC106510297, LOC110255212, LOC110255217, LOC110255221, LOC110255232, LOC110255374, LOC110255769, LOC110255867, LOC110257692, LOC110257698, LOC110258217,
LOC110258581, LOC110258631, LOC110258855, LOC110258900, LOC110258963, LOC110259006, LOC110259104, LOC110259265, LOC110259877, LOC110260678, LOC110262260, LOC110262267, LOC396700, LOC396795, LONRF1, LONRF2, LOX, LOXL1, LOXL2, LOXL3, LRAT, LRATD1, LRFN1, LRFN2, LRFN5
